GO term: structural constituent of postsynaptic actin cytoskeleton
Species: Canis lupus familiaris
Database: Gene Ontology annotations
Description: The action of a molecule that contributes to the structural integrity of a postsynaptic actin cytoskeleton.
Identifier: GO:0098973
Parent terms: is a structural constituent of cytoskeleton; is a structural constituent of postsynapse
Aspect: molecular function
Evidence codes: IBA biological aspect of ancestor

Genes annotated directly (3):
- ACTG1 (actin gamma 1): enables, IBA
- ACTBL2 (actin beta like 2): enables, IBA
- ACTL8 (actin like 8): enables, IBA
